Organism: Homo sapiens
Source: TFLink, small- and large-scale evidence

Targets (1519):
A4GALT, AARS1, AARS2, ABCA7, ABCA9, ABCB9, ABCC3, ABHD14A, ABHD14B, ABR, ABTB1, ACOT8, ACP7, ACTA2, ACTN3, ACTN4, ACTR10, ACTR3B, ACVR1, ACY1, ADAM20, ADAMTS14, ADAMTS18, ADAMTS2, ADAMTSL4,
ADAMTSL5, ADAP2, ADAT3, ADCY1, ADGRB2, ADGRG1, ADGRG6, ADORA1, ADORA2A, ADPRH, ADTRP, AGPAT2, AHCY, AIFM3, AK1, AK8, AKAP19, AKNA, AKR1C3, AKT1, AKT2, ALDH1A1, ALDH3A1, ALDH3B1, ALDH7A1,
ALDH8A1, ALDOA, ALK, ALKBH1, ALOX5, ALPL, ALX4, AMPD3, ANAPC1, ANAPC15, ANAPC5, ANGPT1, ANKRD18B, ANKRD24, ANKS1B, ANKS6, ANO8, ANPEP, ANTXRL, ANXA11, ANXA3, AOAH, AOPEP, AOX1, APBA3,
APBB2, APC2, APOBEC3B, APRT, AQP6, ARAF, ARF1, ARHGAP27, ARHGAP40, ARHGAP45, ARHGEF1, ARHGEF10L, ARHGEF15, ARHGEF16, ARHGEF19, ARID3A, ARIH2, ARMH1, ARMH4, ARPC4, ARPC4-TTLL3, ARRDC5, ARSI, ARVCF, ARX,
ASAH1, ASAP1, ASIC3, ASPHD1, ASS1, ASXL1, ASXL2, ATAD1, ATE1, ATF7IP, ATG16L1, ATG4D, ATIC, ATP13A2, ATP2C2, ATP5F1A, ATP5F1D, ATP5MC1, ATP6V0A1, ATP6V0E2, ATPAF1, ATXN1, AXL, AZIN2, B3GNT3,
B4GALT4, BAIAP2, BAIAP2L2, BBC3, BCAS4, BCL11B, BCL3, BCL7A, BCL9, BCL9L, BCS1L, BEGAIN, BEST1, BIRC7, BMP7, BMPR1B, BPIFB3, BRAP, BRD2, BSN, BSND, BTBD19, BTBD9, BTG2, BZW1,
C11orf68, C19orf25, C1QTNF5, C1QTNF6, C1QTNF8, C2orf72, C3, C3AR1, C5orf22, CA9, CAB39L, CACNA1A, CACNA1F, CACNA2D4, CACNB3, CACNG5, CACTIN, CAD, CADPS, CAGE1, CALD1, CALM1, CALM2, CALM3, CAMK1,
CAMK1G, CAMSAP2, CAND1, CAND2, CAPN12, CAPN2, CARHSP1, CASTOR1, CASTOR3P, CATSPER1, CBLN3, CCDC117, CCDC12, CCDC159, CCDC178, CCDC194, CCDC22, CCDC71, CCDC78, CCDC85C, CCDC88C, CCL2, CCN5, CCNQ, CCT3,
CD276, CD81, CDC25B, CDC42BPG, CDC42EP2, CDC42EP4, CDC5L, CDH23, CDH4, CDH6, CDK19, CDK9, CDRT4, CDV3, CEACAM16, CEACAM19, CELF5, CELSR1, CEMIP, CENPU, CEP295NL, CERCAM, CERKL, CES2, CES3,
CFAP119, CFAP157, CFAP45, CFAP57, CFAP69, CFAP73, CFL1, CGB3, CGB7, CHCHD10, CHCHD4, CHD4, CHDH, CHN2, CHRD, CIITA, CIZ1, CKM, CLDN2, CLEC19A, CLK3, CLMN, CLPP, CLSTN1, CLU,
CMTM8, CNGB1, CNIH3, CNN1, CNN2, CNOT8, CNPY4, CNTD1, CNTN2, COA4, COASY, COG5, COL14A1, COL16A1, COL17A1, COL27A1, COLGALT1, COMP, COQ8B, CORO1C, CORO2A, COTL1, COX11, CPA5, CPEB3,
CPEB4, CPNE2, CPNE5, CPNE7, CPSF1, CPT1C, CRACR2B, CRB2, CREB5, CREBBP, CREBRF, CREM, CRHR2, CRISPLD2, CRK, CRLF1, CROCC, CRX, CRYBA4, CRYBG3, CRYGN, CSF2, CSF3R, CSNK2A2IP, CSRNP1,
CST6, CTDP1, CTDSP1, CTIF, CTSA, CTSD, CTTNBP2NL, CUTC, CUX1, CXXC5, CYB5B, CYB5R3, CYGB, CYLD, CYP24A1, CYP46A1, CYTH4, CYTL1, DAB2IP, DAP3, DAZAP1, DBF4, DCHS1, DCTPP1, DDB1,
DDX23, DDX54, DDX60L, DECR1, DEGS2, DENND2B, DENND3, DEPP1, DESI2, DGKZ, DHCR24, DHRS12, DHRS13, DHRS3, DHX16, DHX37, DIAPH2, DIO1, DIO2, DIP2B, DIRAS1, DKK3, DLG2, DMGDH, DMPK,
DMWD, DNAH11, DNAI4, DNAJB12, DNAJC17, DNAJC6, DNHD1, DNM2, DNMT1, DNPH1, DOCK2, DOCK7, DOK4, DOLPP1, DPF1, DPH2, DPH5, DPP3, DPP7, DPP9, DRAM1, DRAP1, DTL, DTX1, DUSP10,
DUSP5, DUSP6, DVL3, DYSF, E2F2, EARS2, EBF3, ECE1, ECH1, ECHDC2, EDEM3, EEFSEC, EEIG1, EFCAB10, EFCAB12, EFHC1, EFNB3, EGFL7, EGLN2, EHBP1L1, EHD2, EIF2B2, EIPR1, ELANE, ELAVL3,
ELFN2, ELOVL1, ELOVL6, EMC2, EMID1, EML1, EML2, EML3, EMP1, ENC1, ENTHD1, ENTPD4, EPG5, EPHB2, EPHB3, EPN3, EPOP, EPS15, EPS8L1, ERAS, ERBB3, ERCC1, ERCC5, ERGIC1, ERMAP,
ESAM, ETV4, EVA1A, EVA1B, EVA1C, EWSR1, EXD3, EXOC7, EXOSC7, EYA2, F2RL1, FAH, FAM110A, FAM114A2, FAM13A, FAM163A, FAM174B, FAM174C, FAM193B, FAM220A, FAM3B, FAM78A, FAM81A, FARP2, FAT1,
FBLN2, FBN3, FBXL19, FBXO11, FBXO17, FBXO2, FBXO21, FBXO44, FBXW2, FBXW4, FCF1, FCGRT, FCHO1, FERMT3, FGFR1, FGFR4, FHAD1, FIBCD1, FIBIN, FILIP1L, FLII, FLNB, FLRT3, FOCAD, FOSL2,
FOXA3, FRMPD3, FSBP, FSCN1, FSD1, FSIP1, FST, FSTL5, FURIN, FXN, FXYD5, FZD4, G2E3, GADD45B, GALE, GALNT10, GALNT6, GAMT, GANC, GARIN1B, GAS2L1, GAS7, GATA4, GATAD2A, GBA1,
GCC2, GCNT2, GDF15, GDPD5, GEM, GEMIN4, GEMIN7, GFER, GFI1B, GFPT2, GIGYF1, GLP2R, GMDS, GMFG, GNAI2, GOLGA1, GOLGA3, GORASP1, GP9, GPATCH2, GPBP1L1, GPN2, GPR107, GPR137, GPR148,
GPR161, GPR17, GPR35, GPRIN1, GPX8, GRAP2, GRB10, GRB7, GRIN3B, GRK6, GTF2E1, GTF2E2, GTF2F1, GTF2H4, GTF2IRD1, GTF3C1, GTPBP3, GUF1, GVQW3, GXYLT2, H2BC14, H6PD, HACD4, HAGHL, HAPLN4,
HAPSTR1, HDAC1, HDAC11, HENMT1, HES1, HEXD, HGFAC, HGSNAT, HIC1, HIGD2A, HIPK4, HIRIP3, HIVEP2, HJV, HLA-DPB1, HM13, HMCN2, HMG20B, HNRNPA2B1, HOMER3, HPD, HPN, HPS1, HPS4, HSD11B1L,
HSF4, HSPA12A, HSPB7, HSPB8, HTR6, ICAM1, ID1, IER5, IFI27, IFI30, IFIT2, IFT122, IGSF21, IL12B, IL12RB1, IL17C, IL17RB, IL1RAP, IL20RB, IL21R, IL31RA, IL40, IL7R, IMMP2L, INCENP,
INF2, IQCE, IQSEC1, IQUB, IRF2BP1, ISLR, ISM1, ISOC2, ISYNA1, ITGA1, ITGA2B, ITGA3, ITGA4, ITGB4, ITGBL1, ITIH4, ITK, JUND, KANK2, KANK3, KANSL1, KANTR, KATNIP, KAZN, KCMF1,
KCND1, KCNH4, KCNJ5-AS1, KCNN1, KCNQ4, KEAP1, KHDRBS3, KIAA0319, KIAA0930, KIAA1671, KIAA1755, KIF12, KIF15, KIF16B, KIF19, KIF3A, KIN, KISS1, KISS1R, KLC3, KLF11, KLHL17, KLHL32, KLRC1, KRT15,
KRT7, KRT85, KSR1, KSR2, KXD1, LAG3, LASP1, LCP2, LCTL, LDLRAP1, LFNG, LGALS7, LGI2, LGR6, LIFR, LILRB1, LIMK2, LIMS1, LINGO1, LIPG, LITAF, LMNA, LMNTD1, LMTK3, LNX1,
LOC100505841, LONP1, LOXL1, LOXL4, LPIN3, LPP, LRMDA, LRP8, LRRC25, LRRC32, LRRC34, LRRC43, LRRC4C, LRRC8D, LRRTM3, LSP1, LSR, LST1, LTBP3, LZTS3, MACIR, MACROD1, MAD1L1, MAF1, MAFK,
MAGED2, MAMDC2, MAML2, MAML3, MAN1C1, MAP1S, MAP2K3, MAP3K10, MAP3K11, MAP3K21, MAP4K2, MAPK11, MARCHF10, MARK4, MAST3, MATK, MBLAC1, MCAM, MCC, MCFD2, MDFI, MDGA1, MDS2, MEF2B, MEGF8,
MEGF9, MEIS3, MELTF, MEMO1, MEOX1, MET, METTL13, METTL14, METTL8, MEX3A, MFNG, MFRP, MFSD12, MGAT3, MIA, MICALL2, MIDEAS, MIDN, MIEF1, MINDY4, MKNK1, MKNK2, MLEC, MLF1, MLH1,
MLLT1, MMP2, MOB3C, MPRIP, MRGPRD, MRI1, MRPL10, MRPL34, MRPL42, MRPL54, MRPS12, MRTFB, MRTO4, MSANTD3, MSL2, MSN, MT2A, MTCL2, MTF1, MTFP1, MTHFSD, MTURN, MUL1, MVB12A, MYEOV,
MYL6B, MYLK, MYO15A, MYO15B, MYO18A, MYO1B, MYO5A, MYOM2, N4BP2L2, NAA35, NACC1, NAE1, NAIP, NANOS3, NATD1, NAV2, NAXE, NBAS, NBEAL2, NBL1, NCAN, NCLN, NCOA6, NCOR2, NDST1,
NDUFA3, NDUFA6, NDUFB10, NDUFB7, NDUFS5, NDUFV2, NEBL, NECAP1, NEDD1, NEDD4L, NEK6, NEK7, NELFA, NELFB, NEMF, NES, NEUROG1, NFE2L2, NFIC, NFYC, NHSL1, NICOL1, NINJ2, NIPAL4, NIPSNAP1,
NKAIN4, NKD1, NLRC3, NLRP1, NLRP14, NLRX1, NMNAT1, NMRK2, NMT1, NMUR1, NOC2L, NOS2, NOTO, NPHP4, NR2F6, NR5A1, NR6A1, NRBP2, NRTN, NRXN1, NRXN3, NSD1, NSD3, NT5C2, NT5DC3,
NTMT1, NTRK1, NUAK2, NUCB1, NUCKS1, NUDCD2, NUDT21, NUP153, NWD1, NXPH3, NYAP1, OAS3, OCEL1, ODAD1, OGG1, OPA3, OPRL1, OR4E2, OSBP2, OSBPL10, OSGIN1, OSM, OTUB1, OVOL1, P2RX5,
P2RY13, P2RY6, PAAF1, PABIR1, PABPC1, PACS2, PACSIN1, PACSIN3, PADI2, PADI4, PAK4, PALM, PAQR3, PARP10, PARP15, PASK, PATL1, PAWR, PAX5, PBX1, PC, PCDH1, PCDH12, PCNX1, PDCL3,
PDE2A, PDE4A, PDE4B, PDE4C, PDE7B, PDGFRB, PDK2, PDLIM1, PDLIM4, PDLIM5, PDLIM7, PDXP, PDZRN3, PEAR1, PEBP4, PELI3, PEPD, PEX13, PEX14, PEX5, PGK1, PGLS, PGLYRP1, PGPEP1, PHC2,
PHETA2, PHF19, PHF2, PHF7, PHLDA2, PHLDB3, PHTF1, PHYH, PHYHD1, PHYHIP, PIANP, PIDD1, PIGBOS1, PIK3R2, PIM3, PITPNA, PITPNM1, PKD2L2, PKMYT1, PKN1, PKP3, PLA2G4C, PLA2G6, PLAAT3, PLAAT5,
PLAGL2, PLAUR, PLCD1, PLCXD2, PLD3, PLD4, PLEKHA6, PLEKHA7, PLEKHB1, PLEKHG1, PLEKHG2, PLEKHG5, PLEKHG7, PLEKHM1, PLIN3, PLIN4, PLK5, PLOD1, PLPP1, PLPP3, PLXDC2, PLXND1, PMCH, PMEPA1, PMVK,
PNP, PNPLA5, PNPLA6, POLD4, POLDIP3, POLE2, POLM, POLQ, POLR1G, POLR2F, POLR2I, POLR3K, POM121, PORCN, PPARGC1B, PPDPFL, PPEF1, PPIA, PPM1H, PPP1CC, PPP1R13L, PPP1R14B, PPP1R1A, PPP1R7, PPP1R9A,
PPP2R2A, PPP2R2C, PPP4R1, PRCD, PRDM11, PRIM1, PRKAA2, PRKACA, PRKAG2, PRKAR1B, PRKCD, PRKCSH, PRKD2, PRKRIP1, PRLR, PRMT1, PRMT9, PROC, PROSER2, PRPF38A, PRR15, PRR16, PRR22, PRR29, PRR5,
PRR5-ARHGAP8, PRRT3, PRSS27, PSCA, PSMB3, PSMD13, PSMD9, PSMF1, PTK2, PTK2B, PTK6, PTPA, PTPN1, PTPRA, PTPRS, PTPRU, PTRHD1, PTTG2, PUM3, PYM1, PYROXD2, QDPR, QKI, QPCT, RAB14,
RAB27A, RAB3IL1, RAB4B, RABGGTA, RAC1, RAC2, RACGAP1, RAD21, RAI1, RANBP17, RANBP9, RAPH1, RARB, RARS1, RASAL1, RASGRP2, RASL10A, RASL12, RASSF10, RASSF8, RBM10, RBM20, RBM47, RBMS1, RBMS3,
RBPMS, RBX1, RCOR3, RDH13, RELB, RERE, REX1BD, REXO1, RFFL, RGL2, RGP1, RGR, RGS19, RGS3, RHBDF1, RHBDF2, RHBDL1, RHOBTB2, RHOD, RHOF, RILPL2, RIN2, RIN3, RIPK1, RITA1,
RMND1, RNASEH2B, RNF14, RNF220, RNF40, RNF44, RNH1, RNLS, ROBO4, ROM1, RP1L1, RPA1, RPL18, RPL27A, RPL3L, RPL6, RPL7L1, RPLP2, RPP25, RPS14, RPS18, RPS6KL1, RSPH14, RSRC1, S100A2,
S100PBP, S1PR4, SACK1G, SAFB, SAMD11, SAMD14, SAMD4B, SARS2, SASH1, SBNO2, SCAMP4, SCAND3, SCFD1, SCHIP1, SCML1, SCN1B, SCN8A, SCNN1A, SCUBE1, SCYGR1, SDC3, SDC4, SDSL, SEC23IP, SELPLG,
SEMA3F, SEMA4A, SEMA4B, SEMA4F, SEMA6B, SEPTIN2, SEPTIN5, SEPTIN9, SERINC5, SETD1A, SETDB2, SEZ6L2, SF3A2, SFI1, SFXN4, SFXN5, SGSM1, SH2B3, SH2D2A, SH2D3A, SH2D5, SH3BP1, SH3BP2, SH3KBP1, SHARPIN,
SHB, SHC2, SHD, SHFL, SHKBP1, SHOX2, SIGLEC1, SIPA1L3, SIRPA, SIRT1, SIRT3, SIRT6, SIX3, SLAMF8, SLC12A4, SLC15A3, SLC16A3, SLC22A5, SLC23A1, SLC24A5, SLC25A20, SLC25A29, SLC25A37, SLC25A39, SLC25A42,
SLC29A3, SLC2A1, SLC30A3, SLC35E1, SLC36A4, SLC38A10, SLC39A12, SLC39A3, SLC43A1, SLC44A4, SLC4A11, SLC4A3, SLC4A5, SLC60A1, SLC60A2, SLC67A1, SLC6A6, SLC7A10, SLC7A6, SLC7A7, SLC8A2, SLC8B1, SLC9A5, SLCO4A1, SLF2,
SMAD3, SMAGP, SMARCC2, SMCO4, SMYD4, SNAP23, SNAPC2, SNN, SNRNP25, SNX19, SNX29, SORBS1, SOX12, SPACA5, SPACA6, SPAG1, SPATA17, SPATA2, SPATA20, SPDEF, SPEG, SPG21, SPHK2, SPINT2, SPIRE1,
SPOCD1, SPPL2C, SPRYD7, SPSB1, SPTBN2, SPTBN4, SRC, SRCAP, SRCIN1, SREBF1, SREBF2, SRPK1, SRRD, SRRM2, SRXN1, SS18, SSBP3, SSBP4, SSC5D, SSUH2, ST6GALNAC6, ST8SIA2, STAP1, STAP2, STARD10,
STARD3NL, STARD9, STAT6, STH, STING1, STK10, STK11, STK17B, STK40, STRA6, SUB1, SUCLA2, SUGCT, SUPT4H1, SUSD3, SWSAP1, SYDE2, SYMPK, SYNGR3, SYNGR4, SYNJ2, SYNPO, SYS1, SYT3, SYT8,
SYTL1, TAF6, TAF6L, TAGLN, TAL1, TATDN2, TBC1D10A, TBCEL, TBX6, TBXA2R, TCEA1, TCF3, TCN2, TCOF1, TCP11, TCTA, TCTN3, TDRD10, TEAD1, TEC, TECPR2, TEDC1, TEDC2, TEFM, TEK,
TESC, TEX38, TFB1M, TFCP2L1, TFEB, TFPI, TG, TGFB1, TGFBI, TGFBR2, TGFBR3L, TGM2, TH, THPO, THUMPD2, TICAM2, TIGD1, TIGD2, TIGD6, TIMP3, TINAGL1, TIPE1, TJP2, TJP3, TKFC,
TKT, TLCD3B, TLE5, TLE6, TLK1, TM4SF1, TM6SF1, TMC6, TMC8, TMCC2, TMED10, TMED2, TMED7, TMEFF1, TMEM119, TMEM120A, TMEM125, TMEM143, TMEM151A, TMEM161A, TMEM200B, TMEM229B, TMEM240, TMEM269, TMEM273,
TMEM35B, TMEM40, TMEM53, TMEM59L, TMEM87A, TMEM9, TMEM91, TMEM92, TMEM98, TMEM9B, TMIGD2, TMPRSS6, TMUB2, TNFRSF18, TNIK, TNIP1, TNKS, TNPO2, TNS1, TNS2, TOGARAM2, TOMM5, TOR1AIP2, TOR1B, TOX2,
TPM4, TPRA1, TPRG1, TPST2, TRAC, TRAF4, TRAF5, TRAK1, TRAPPC3, TRAPPC9, TRIB3, TRIM25, TRIM26, TRIM32, TRIM35, TRIM50, TRIM59, TRIOBP, TRMT1, TRMT61B, TRPM1, TRPM6, TRPV4, TSC1, TSC22D4,
TSPAN18, TSPAN31, TSSC4, TTC17, TTC39A, TTI2, TTLL3, TTLL5, TTLL7, TTYH2, TUB, TUBA1C, TUFM, TULP1, TXN, TXNDC12, TYK2, TZMP1, UBA1, UBA3, UBE2L5, UBE2Q1, UBE2V1, UBFD1, UGCG,
UNC13D, UPP2, UQCR11, USP35, UVRAG, VAMP5, VARS2, VASN, VEGFC, VMP1, VPS13D, VPS37D, VSIG10L, VSTM2L, VSTM4, WARS1, WASF2, WDR38, WDR73, WDR83, WDR87, WHRN, WIPF2, WNK2, WNT4,
WNT5A, WWC1, WWC3, XPO1, XRRA1, YBX2, YJEFN3, ZBTB47, ZC3H14, ZCCHC18, ZCCHC24, ZCWPW2, ZDHHC12, ZDHHC16, ZDHHC24, ZDHHC3, ZFAND4, ZFYVE19, ZFYVE28, ZGLP1, ZMIZ1, ZMYM6, ZNF182, ZNF234, ZNF24,
ZNF275, ZNF474, ZNF500, ZNF514, ZNF516, ZNF536, ZNF550, ZNF579, ZNF584, ZNF606, ZNF628, ZNF646, ZNF668, ZNF71, ZNF737, ZNF746, ZNF839, ZSCAN25, ZSWIM7

Transcription factor: ZNF92 (zinc finger protein 92)
